Organism: Mus musculus
Source: DIANA-TarBase v9

Targets supported by HITS-CLIP (2):
- Icos (inducible T cell co-stimulator)
- Raly (hnRNP-associated with lethal yellow)

microRNA: mmu-miR-1905
